GO term: positive regulation of protein-containing complex assembly
Species: Canis lupus familiaris
Database: Gene Ontology annotations
Description: Any process that activates or increases the frequency, rate or extent of protein complex assembly.
Identifier: GO:0031334
Synonyms: up regulation of protein complex assembly; up-regulation of protein complex assembly; upregulation of protein complex assembly
Parent terms: is a regulation of protein-containing complex assembly; is a positive regulation of cellular component biogenesis; is a positive regulation of cellular component organization
Regulates: positively regulates protein-containing complex assembly
Child terms with annotated genes: positive regulation of protein polymerization (52); positive regulation of protein oligomerization (3); positive regulation of integrin activation (5); positive regulation of SNARE complex assembly (1); positive regulation of RNA polymerase II transcription preinitiation complex assembly (3); positive regulation of podosome assembly (3); positive regulation of chaperone-mediated protein complex assembly (1); positive regulation of high-density lipoprotein particle assembly (1); positive regulation of NLRP3 inflammasome complex assembly (19); positive regulation of shelterin complex assembly (1); positive regulation of telomerase catalytic core complex assembly (2); positive regulation of clathrin coat assembly (1); positive regulation of eukaryotic translation initiation factor 4F complex assembly (1); positive regulation of mediator complex assembly (1)
Aspect: biological process
Evidence codes: IEA electronic annotation; ISS sequence or structural similarity

Genes annotated directly (1):
- TGFB1 (transforming growth factor beta 1): involved in, IEA; ISS

Genes annotated directly: involved in, IEA (18):
- CDH5 (cadherin 5)
- BBC3 (BCL2 binding component 3)
- SLF1 (SMC5-SMC6 complex localization factor 1)
- GNL3L (G protein nucleolar 3 like)
- TRABD2B (TraB domain containing 2B)
- LGALS3 (galectin 3)
- RHOC (ras homolog family member C)
- FNIP1 (folliculin interacting protein 1)
- MMP3 (matrix metallopeptidase 3 (stromelysin 1, progelatinase))
- SLF2 (SMC5-SMC6 complex localization factor 2)
- SYK (spleen associated tyrosine kinase)
- VCP (valosin containing protein)
- CLU (clusterin)
- TNF (tumor necrosis factor)
- GSK3B (glycogen synthase kinase 3 beta)
- ICE1 (interactor of little elongation complex ELL subunit 1)
- MMP1 (matrix metallopeptidase 1)
- FNIP2 (folliculin interacting protein 2)

Further genes annotated to more specific terms (93):
ANKRD53, TPPP2, STUB1, CLIP1, NUMA1, PSRC1, FER, CDC42EP5, CARMIL1, NCK2, CDC42EP4, PTK2B, ISG15, CSF2, ZDHHC5, TRIM65, FES, DRG1, SLAIN1, CKAP5, LOC475831, PTPN22, FCHSD2, LOC119877792, NCK1,
DHX33, FERMT1, CDK5RAP2, USP50, OCLN, MAVS, SLAIN2, PRKD1, MARCHF5, BTK, CSF3, CD36, TLR9, NCKAP1, AMBRA1, A0A8I3RV69, HSPA1A, BAIAP2, LMOD2, HDAC6, DCTN1, CCL21, PPP2CA, SNX9, MYD88,
FERMT2, PIEZO1, PRKCE, CDC42EP3, CDC42EP2, IL5, ABCA1, ATM, MED25, BAIAP2L1, PDE4DIP, TERF1, LOC610407, FCHSD1, NAV3, EIF4G1, SNCA, VASP, OR6A2, CDC42EP1, EVL, ATR, SKAP1, BAIAP2L2, TPPP3,
ADCY7, CCL26, LATS1, LMOD1, RASIP1, PYCARD, SUB1, HIP1R, LATS2, MARK4, ALOX15, GIT1, CRACD, HSP90AA1, CTTN, NEK7, TLR4, RPS3
